# PMC7117992 F2

Organism: Homo sapiens
Source: Enrichr library PFOCR Pathways 2023
Set type: genes read from a pathway figure of a published paper
Resource: https://pfocr.wikipathways.org/

Genes (11):
- ATG13 (autophagy related 13)
- SIRT6 (sirtuin 6)
- MTOR (mechanistic target of rapamycin kinase)
- TSC2 (TSC complex subunit 2)
- ATG5 (autophagy related 5)
- CAT (catalase)
- SIRT1 (sirtuin 1)
- PARP1 (poly(ADP-ribose) polymerase 1)
- BAX (BCL2 associated X, apoptosis regulator)
- TSC1 (TSC complex subunit 1)
- INSR (insulin receptor)

Study: PMC7117992
